Organism: Rattus norvegicus
Source: Rat Genome Database disease ontology annotations
Evidence codes: ISO sequence orthology

Genes annotated directly (1):
- Gnb4 (G protein subunit beta 4): ISO from OMIM; ISO from ClinVar PMID:16199547

Disease: Charcot-Marie-Tooth disease dominant intermediate F
A Charcot-Marie-Tooth disease intermediate type that has material basis in heterozygous mutation in the GNB4 gene on chromosome 3q28.
Identifier: DOID:0110206
Synonyms: autosomal dominant intermediate Charcot-Marie-Tooth disease type F; CMTDIF; GNB4-RELATED CONDITION
Parent terms: is a Charcot-Marie-Tooth disease intermediate type; is a autosomal dominant disease
